Gene set: LINC02462
Species: Homo sapiens
Database: Enrichr library lncHUB lncRNA Co-Expression
Set type: genes whose expression correlates most with the named gene across public RNA-seq samples
Resource: https://amp.pharm.mssm.edu/lnchub/

Genes (100):
- TGIF2LX (TGFB induced factor homeobox 2 like X-linked)
- TXNRD1 (thioredoxin reductase 1)
- LOXL3 (lysyl oxidase like 3)
- AKR1C2 (aldo-keto reductase family 1 member C2)
- PLRG1 (pleiotropic regulator 1)
- TALDO1 (transaldolase 1)
- SLC47A2 (solute carrier family 47 member 2)
- ADH7 (alcohol dehydrogenase 7 (class IV), mu or sigma polypeptide)
- MAGEA3 (MAGE family member A3)
- TMC2 (transmembrane channel like 2)
- POMGNT1 (protein O-linked mannose N-acetylglucosaminyltransferase 1 (beta 1,2-))
- NQO1 (NAD(P)H quinone dehydrogenase 1)
- TAC1 (tachykinin precursor 1)
- ENO1 (enolase 1)
- PRDX1 (peroxiredoxin 1)
- WNT2B (Wnt family member 2B)
- SOST (sclerostin)
- TPTE (transmembrane phosphatase with tensin homology)
- ALDH1L1 (aldehyde dehydrogenase 1 family member L1)
- AKR1C3 (aldo-keto reductase family 1 member C3)
- TMEM158 (transmembrane protein 158)
- RBMY1D (RNA binding motif protein Y-linked family 1 member D)
- CSAG2 (CSAG family member 2)
- TFPI (tissue factor pathway inhibitor)
- TRIM16L (tripartite motif containing 16 like (pseudogene))
- RIPPLY1 (ripply transcriptional repressor 1)
- C4orf17 (chromosome 4 open reading frame 17)
- MAGEA2B (MAGE family member A2B)
- PRKN (parkin RBR E3 ubiquitin protein ligase)
- ABCC1 (ATP binding cassette subfamily C member 1 (ABCC1 blood group))
- SLC12A8 (solute carrier family 12 member 8)
- CES1 (carboxylesterase 1)
- LAMB1 (laminin subunit beta 1)
- NSUN4 (NOP2/Sun RNA methyltransferase 4)
- MAGEA6 (MAGE family member A6)
- CNTN5 (contactin 5)
- IKBKG (inhibitor of nuclear factor kappa B kinase regulatory subunit gamma)
- NR0B1 (nuclear receptor subfamily 0 group B member 1)
- FTL (ferritin light chain)
- TRPC3 (transient receptor potential cation channel subfamily C member 3)
- G6PD (glucose-6-phosphate dehydrogenase)
- ASPH (aspartate beta-hydroxylase)
- SPP1 (secreted phosphoprotein 1)
- CSAG1 (chondrosarcoma associated gene 1)
- CCDC91 (coiled-coil domain containing 91)
- TTC4 (tetratricopeptide repeat domain 4)
- ALDH1A1 (aldehyde dehydrogenase 1 family member A1)
- FSHB (follicle stimulating hormone subunit beta)
- PGD (phosphogluconate dehydrogenase)
- MAGEA10 (MAGE family member A10)
- OSGIN1 (oxidative stress induced growth inhibitor 1)
- MYOM3 (myomesin 3)
- FAM133A (family with sequence similarity 133 member A)
- MAGEC1 (MAGE family member C1)
- PPP4R3C (protein phosphatase 4 regulatory subunit 3C)
- HACE1 (HECT domain and ankyrin repeat containing E3 ubiquitin protein ligase 1)
- KAAG1 (kidney associated DCDC2 antisense RNA 1)
- PANX2 (pannexin 2)
- KYNU (kynureninase)
- DOC2B (double C2 domain beta)
- ABCC2 (ATP binding cassette subfamily C member 2)
- SRXN1 (sulfiredoxin 1)
- RBM19 (RNA binding motif protein 19)
- MAGEA2 (MAGE family member A2)
- AKR1B15 (aldo-keto reductase family 1 member B15)
- ST7L (suppression of tumorigenicity 7 like)
- MMACHC (metabolism of cobalamin associated C)
- CYP4F3 (cytochrome P450 family 4 subfamily F member 3)
- CSAG3 (CSAG family member 3)
- L3HYPDH (trans-L-3-hydroxyproline dehydratase)
- SLC7A11 (solute carrier family 7 member 11)
- IL13RA2 (interleukin 13 receptor subunit alpha 2)
- METTL24 (methyltransferase like 24)
- ZNF746 (zinc finger protein 746)
- NSUN3 (NOP2/Sun RNA methyltransferase 3)
- SSTR1 (somatostatin receptor 1)
- GCLM (glutamate-cysteine ligase modifier subunit)
- SCGB1C2 (secretoglobin family 1C member 2)
- CCDC197 (coiled-coil domain containing 197)
- TKT (transketolase)
- UCHL1 (ubiquitin C-terminal hydrolase L1)
- MAGEA12 (MAGE family member A12)
- LYG1 (lysozyme g1)
- PTGR1 (prostaglandin reductase 1)
- DDX10 (DEAD-box helicase 10)
- AKR1B10 (aldo-keto reductase family 1 member B10)
- MAGEC2 (MAGE family member C2)
- CYP4F11 (cytochrome P450 family 4 subfamily F member 11)
- LIPC (lipase C, hepatic type)
- DNTTIP2 (deoxynucleotidyltransferase terminal interacting protein 2)
- GSR (glutathione-disulfide reductase)
- ABCB6 (ATP binding cassette subfamily B member 6 (LAN blood group))
- RBMY1A1 (RNA binding motif protein Y-linked family 1 member A1)
- C1QTNF3 (C1q and TNF related 3)
- CLVS1 (clavesin 1)
- SLC10A7 (solute carrier family 10 member 7)
- WNT5A (Wnt family member 5A)
- AKR1C1 (aldo-keto reductase family 1 member C1)
- CABYR (calcium binding tyrosine phosphorylation regulated)
- TGIF2LY (TGFB induced factor homeobox 2 like Y-linked)
